# retina pigment epithelium atrophy

Organism: Mus musculus
Source: Mouse Genome Informatics, Mammalian Phenotype annotations of single-gene genotypes

acquired diminution of the size of the epithelial layer of the retina composed of cells containing pigment granules, associated with wasting as from death and reabsorption of cells, diminished cellular proliferation, decreased cellular volume, pressure, ischemia, malnutrition, reduced function or malfunction, or hormonal changes

Genes whose perturbation gives this phenotype (10):
- Alms1 (ALMS1, centrosome and basal body associated): Alms1<tvrm102>/Alms1<tvrm102> PMID:28859131
- Apoe (apolipoprotein E): Apoe<tm3(APOE*4)Mae>/Apoe<tm3(APOE*4)Mae> PMID:16079201
- Bmp7 (bone morphogenetic protein 7): Bmp7<tm1.2Dgra>/Bmp7<tm1.2Dgra> PMID:19247966
- Efemp1 (epidermal growth factor-containing fibulin-like extracellular matrix protein 1): Efemp1<tm1Lmar>/Efemp1<tm1Lmar> PMID:17664227; Efemp1<tm1Lmar>/Efemp1<+> PMID:17664227
- Fat1 (FAT atypical cadherin 1): Fat1<tm1Cfc>/Fat1<tm1Cfc> PMID:12724416
- Mertk (MER proto-oncogene tyrosine kinase): Mertk<tm1Gkm>/Mertk<tm1Gkm> PMID:12556419
- Nmnat1 (nicotinamide nucleotide adenylyltransferase 1): Nmnat1<tvrm113>/Nmnat1<tvrm113> PMID:27207593; Nmnat1<imh>/Nmnat1<imh> PMID:27207593
- Oat (ornithine aminotransferase): Oat<rhg>/Oat<rhg> PMID:25264521; Oat<rhg>/Oat<tm1Dva> PMID:25264521
- Prkcq (protein kinase C, theta): Prkcq<rpea1>/Prkcq<rpea1> PMID:26978024
- Tmem161b (transmembrane protein 161B): Tmem161b<em3Jgg>/Tmem161b<em3Jgg> PMID:36669109

Identifier: MP:0005548
Synonyms: atrophy of retinal pigment epithelium; retinal pigment epithelium atrophy
Parent terms: is a abnormal retina pigment epithelium morphology
